abolished protein localization to chromatin during vegetative growth
Schizosaccharomyces pombe, PomBase single-locus phenotype annotations

A cell phenotype observed in the vegetative growth phase of the life cycle in which the localization of a protein to chromatin is abolished.

Identifier: FYPO:0001508
Synonyms: abolished protein localisation to chromatin during vegetative growth; protein localization to chromatin during vegetative growth abolished
Parent terms: is a abnormal protein localization to chromatin during vegetative growth; is a abolished protein localization to chromatin
Child terms with annotated genes: abolished protein localization to centromeric chromatin during vegetative growth (15); abolished protein localization to chromatin at replication origin (7); abolished protein localization to chromatin at MCB promoters (3); abolished protein localization to chromatin at promoter (6); abolished protein localization to chromatin at lncRNA gene (1); abnormal protein localization to heterochromatin island (2)

Genes whose perturbation gives this phenotype (6):
- cdc10 (DNA-binding transcription factor, MBF transcription factor complex subunit Cdc10): cdc10-129 (amino_acid_mutation, Not assayed or wild type, Western blot assay) PMID:10490657
- cdc18 (MCM loader): cdc18+ (wild_type, Knockdown, microscopy) PMID:10747035
- chp1 (heterochromatin (HP1) family chromodomain protein Chp1): chp1(1-409) (partial_amino_acid_deletion, Not assayed or wild type, reporter gene assay) PMID:15743828; chp1deltaCD(2-79) (partial_amino_acid_deletion, Not assayed or wild type, reporter gene assay) PMID:15743828
- mcb1 (mini-chromosome maintenance complex-binding protein mcb1): mcb1+ (wild_type, Overexpression, microscopy) PMID:21813639
- orc1 (origin recognition complex subunit Orc1): orp1-4 (unknown, Not assayed or wild type, microscopy) PMID:10747035
- rad21 (mitotic cohesin complex non-SMC subunit Rad21): rad21delta (deletion, Western blot assay) PMID:11598020

Further genes annotated to more specific terms (33):
- abo1 (ATPase histone chaperone Abo1)
- ago1 (argonaute)
- cdc20 (DNA polymerase epsilon catalytic subunit Cdc20)
- clr4 (histone lysine H3-K9 methyltransferase (Suv39) Clr4)
- cnp1 (centromere-specific histone H3 CENP-A)
- dcr1 (dicer)
- dpb2 (DNA polymerase epsilon catalytic subunit B Dpb2)
- drc1 (DNA replication preinitiation complex assembly protein)
- ers1 (RNA-silencing factor Ers1)
- fim1 (fimbrin)
- hsk1 (Dbf4(Dfp1)-dependent protein kinase Hsk1)
- mat1-Mi (M-specific transcription factor Mi)
- mat2-Pi (silenced P-specific polypeptide Pi)
- mcl1 (DNA polymerase alpha accessory factor Mcl1)
- mid1 (anillin-related medial ring protein Mid1)
- mis16 (histone H4 chaperone, CENP-A recruiting complex CENP-A chaperone Mis16)
- mis18 (kinetochore protein Mis18)
- mis19 (protein Mis19)
- mis6 (centromere connector protein mis6)
- mmi1 (YTH family RNA-binding protein Mmi1)
- nrm1 (protein nrm1)
- oxs1 (oxidative stress transcription coactivator/ribosome recycling protein Oxs1)
- rad4 (BRCT domain protein Rad4)
- rdp1 (RNA-directed RNA polymerase (RDRC) Rdp1)
- rep2 (transcriptional activator MBF subunit Rep2)
- res1 (MBF transcription factor complex subunit Res1)
- res2 (MBF transcription factor complex subunit Res2)
- scm3 (CENP-A histone chaperone Scm3)
- sim4 (kinetochore protein sim4)
- sld3 (DNA replication pre-initiation complex subunit Sld3)
- swi6 (heterochromatin (HP1) family chromodomain protein Swi6)
- tas3 (RITS complex subunit 3)
- tra1 (SAGA complex, phosphatidylinositol pseudokinase subunit Tra1)
